# L-ascorbic acid biosynthetic process

Organism: Rattus norvegicus
Source: Gene Ontology annotations
Aspect: biological process
Evidence codes: IBA biological aspect of ancestor; IEA electronic annotation; IMP mutant phenotype; ISO sequence orthology; ISS sequence or structural similarity

The chemical reactions and pathways resulting in the formation of L-ascorbic acid; L-ascorbic acid ionizes to give L-ascorbate, (2R)-2-[(1S)-1,2-dihydroxyethyl]-4-hydroxy-5-oxo-2,5-dihydrofuran-3-olate, which is required as a cofactor in the oxidation of prolyl residues to hydroxyprolyl, and other reactions.

Genes annotated directly (4):
- Rgn (regucalcin): involved in, ISS; ISO
- Gsto1 (glutathione S-transferase omega 1): involved in, IMP PMID:9786866
- Gulo (gulonolactone (L-) oxidase): involved in, ISS; IBA
- Akr1a1 (aldo-keto reductase family 1 member A1): acts upstream of or within, ISO | involved in, IMP PMID:22820017; IEA; ISO

Identifier: GO:0019853
Synonyms: ascorbate biosynthesis; ascorbate biosynthetic process; L-ascorbic acid anabolism; L-ascorbic acid biosynthesis; L-ascorbic acid formation; L-ascorbic acid synthesis
Parent terms: is a L-ascorbic acid metabolic process; is a water-soluble vitamin biosynthetic process; is a monosaccharide biosynthetic process; is a carboxylic acid biosynthetic process; is a lactone biosynthetic process
